left/right axis specification
Danio rerio, Gene Ontology annotations

The establishment, maintenance and elaboration of the left/right axis. The left/right axis is defined by a line that runs orthogonal to both the anterior/posterior and dorsal/ventral axes. Each side is defined from the viewpoint of the organism rather of the observer (as per anatomical axes).

Identifier: GO:0070986
Synonyms: left-right axis specification
Parent terms: is a axis specification; part of left/right pattern formation
Aspect: biological process
Evidence codes: IMP mutant phenotype

Genes annotated directly (3):
- snx10a (sorting nexin 10a): acts upstream of or within, IMP PMID:21844891 | involved in, IMP PMID:21844891
- setdb2 (SET domain bifurcated histone lysine methyltransferase 2): involved in, IMP PMID:20133783
- atp6v0d1 (ATPase H+ transporting V0 subunit d1): involved in, IMP PMID:21844891
